Gene list: hsa-miR-3614-3p
Species: Homo sapiens
Database: Harmonizome dataset TargetScan Predicted Nonconserved microRNA Targets
Link: http://www.targetscan.org/cgi-bin/targetscan/vert_70/targetscan.cgi?mirg=hsa-miR-3614-3p
Set type: microRNA
Association: target gene-microRNA associations predicted using nonconserved miRNA seed sequences
Measurement: association by computational motif search

Genes (315):
FGF12, TMEM74, HHEX, TMPRSS11B, RALB, CHORDC1, REST, PRDX3, STARD7, ZBED5, NIPSNAP3A, MPZL2, GOLT1B, CCDC89, MAF, NLRP5, ECHDC1, KLHL34, ECT2L, OR10H1, MAP10, KCTD6, GABRA3, MFHAS1, EID2,
TMEM179B, CRISP1, TEDDM1, LAMTOR1, PTPRJ, BTBD3, SERPINA10, PRR3, EID1, ATP6V0A2, LCP1, IGSF11, ISX, PJA2, COX11, TAPT1, VAPA, CNNM1, GNE, ESRP2, DEPTOR, FAM131B, MTMR10, CTTN, ZBTB24,
CCL26, KRR1, FAR1, SLC39A7, TLR9, CA5B, NXPE1, GPX5, CLDN5, GRIN2B, EHD3, GABPA, SPMIP5, EIF2B3, STRN3, SYT9, MTARC2, NCAN, ZNF597, CGNL1, HRH4, NUP88, ILDR2, DDHD2, KLHDC10,
CYP11B1, RALA, CTSO, FNDC5, OTUD4, TIMM8B, GPR179, MTRR, GDF2, ADAMDEC1, PKP3, FJX1, ALDH8A1, CEMIP, MMACHC, PML, SYNE1, FBLN1, CCR9, PLEKHH2, CRTC3, ZNF436, OSER1, SCG5, KLHL28,
PTCHD1, TNFAIP8, CWC27, ERP44, TGFBR1, ADGRG6, KCNJ3, FANCA, HDDC2, ELP5, SUSD1, EVI2A, TUSC2, KDM4C, CNOT10, NAALADL2, DRC8, SLC39A14, RNF19A, SH3BP5, ANKRD46, OSMR, SIK2, FXYD5, CFLAR,
STX2, MYF5, EID2B, CHRNA7, SERPINB8, WBP4, PEA15, PHLDA3, APRG1, PLET1, XKR5, STYK1, ST6GALNAC3, IPPK, AMPH, ZNF721, CDC5L, CLDN8, GJB6, RAB28, TNFAIP3, SLC17A3, TRAPPC3L, TSTD3P, MAPK1,
CCT8, KCNA7, ZNF805, SERPINA7, ZNF680, ZNF248, ABRAXAS2, ACTB, TFDP2, PSMF1, NHSL1, HIGD1A, C15orf32, TOE1, RAD51B, MCIDAS, ZNF280D, SELENOV, KATNAL2, CLTC, ZNF322, RUNX1, ADGRE2, PLEKHA8, BDP1,
IQCJ, CYLC2, RBMS1, MTDH, PPP1R1C, TNFAIP1, HNRNPA0, TMEM61, DDHD1, GREM2, ZNF518B, FAN1, EMP1, PPP1R8, KRTAP4-12, CYP4A11, OLR1, ARMC2, DAZ2, WFDC6, PAXBP1, ZFYVE16, PCMTD2, POLA2, DCTPP1,
NUDT12, DAZ3, RNF2, ADAMTSL1, VTCN1, AHCYL2, DAZ4, ATPAF2, DAZ1, FAM221B, MTMR9, TIMP2, TARDBP, ZIC3, SLC7A8, NEMP2, BAG5, ESM1, KRABD2, PTPRO, GABRB2, PSMA4, PTPRG, PIGY, PCSK5,
RFK, DGCR8, MDFIC, CFAP65, KBTBD12, AKAIN1, SPIRE1, SLC2A6, NFIB, JPH1, RNF7, PTGFRN, TACSTD2, RTCA, PACC1, RBM7, ARL4A, ZNF706, SLC16A9, SMIM24, TNIK, GALR1, NUP50, TM2D2, NRXN1,
SELENOK, TRAPPC6B, ZCCHC14, CDH22, MALT1, EMP2, MIDEAS, CLRN1, TMED7-TICAM2, GDF10, ARFGAP2, HACD3, COL25A1, SLC37A2, DDIT4L, RAB7A, RNF157, AFM, PKN2, PSMA8, SENP8, TICAM2, ZNF532, SHC3, MCMBP,
PAX9, KLHL41, RUNX2, ABCA7, PF4V1, TRIQK, TEC, RRP8, ZEB2, MUC4, OXTR, FGD5, MGST2, ATG2B, MKS1, GTF2E1, INVS, STN1, CHRM1, GRIA4, EPC2, CTF1, PPWD1, APOL6, TPD52L1,
LRP1B, SMG7, IDE, ZFP90, NEXN, NEFL, SERINC5, JRKL, IL6R, RPAP1, PHF6, VWA3A, MS4A2, ATP9A, CCP110
